# cytoplasmic vesicle membrane (GO:0030659)

Organism: Rattus norvegicus
Source: miEAA, GO Annotations indirect mature

microRNAs (4):
- rno-let-7d-5p
- rno-miR-133a-3p
- rno-miR-133b-3p
- rno-miR-142-5p
